modification-dependent protein catabolic process
Bos taurus, Gene Ontology annotations

The chemical reactions and pathways resulting in the breakdown of a protein or peptide by hydrolysis of its peptide bonds, initiated by the covalent modification of the target protein.

Identifier: GO:0019941
Synonyms: modification-dependent protein breakdown; modification-dependent protein catabolism; modification-dependent protein degradation; modification-dependent proteolysis; modification-initiated protein catabolic process; modification-initiated protein catabolism
Parent terms: is a protein catabolic process; is a modification-dependent macromolecule catabolic process
Child terms with annotated genes: ubiquitin-dependent protein catabolic process (437); prenylated protein catabolic process (2); oxidation-dependent protein catabolic process (1)
Aspect: biological process
Further genes annotated only to more specific terms: 439
Evidence codes: IBA biological aspect of ancestor; IDA direct assay

Genes annotated directly (1):
- LONP1 (lon peptidase 1, mitochondrial): involved in, IDA PMID:12198491

Genes annotated directly: involved in, IBA (7):
E1BJ64 ISG15 NEDD8 RPS27A UBA52 UBB UBC
